Organism: Homo sapiens
Source: Probes & Drugs

Targets (24):
- GABRP (gamma-aminobutyric acid type A receptor subunit pi): positive allosteric modulator; biochemical pActivity 7.66; drug target
- GABRG1 (gamma-aminobutyric acid type A receptor subunit gamma1): positive allosteric modulator; biochemical pActivity 7.66; drug target
- KMT2A (lysine methyltransferase 2A): biochemical pActivity 5.1
- GABRA6 (gamma-aminobutyric acid type A receptor subunit alpha6): positive allosteric modulator; biochemical pActivity 7.66; drug target
- GABRB1 (gamma-aminobutyric acid type A receptor subunit beta1): positive allosteric modulator; biochemical pActivity 7.66; drug target
- NPSR1 (neuropeptide S receptor 1): biochemical pActivity 5.5
- PMP22 (peripheral myelin protein 22): biochemical pActivity 4.17
- GABRA2 (gamma-aminobutyric acid type A receptor subunit alpha2): positive allosteric modulator; biochemical pActivity 7.66; drug target
- GABRD (gamma-aminobutyric acid type A receptor subunit delta): positive allosteric modulator; biochemical pActivity 7.66; drug target
- BLM (BLM RecQ like helicase): biochemical pActivity 4.35
- GABRG2 (gamma-aminobutyric acid type A receptor subunit gamma2): positive allosteric modulator; biochemical pActivity 7.66; drug target
- LMNA (lamin A/C): biochemical pActivity 4.78
- GABRA3 (gamma-aminobutyric acid type A receptor subunit alpha3): positive allosteric modulator; biochemical pActivity 7.66; drug target
- GABRB3 (gamma-aminobutyric acid type A receptor subunit beta3): positive allosteric modulator; biochemical pActivity 7.66; drug target
- G6PD (glucose-6-phosphate dehydrogenase): cellular pActivity 4.18
- GMNN (geminin DNA replication inhibitor): biochemical pActivity 5.0
- GABRE (gamma-aminobutyric acid type A receptor subunit epsilon): positive allosteric modulator; biochemical pActivity 7.66; drug target
- GABRQ (gamma-aminobutyric acid type A receptor subunit theta): positive allosteric modulator; biochemical pActivity 7.66; drug target
- MEN1 (menin 1): biochemical pActivity 5.1
- GABRA5 (gamma-aminobutyric acid type A receptor subunit alpha5): positive allosteric modulator; biochemical pActivity 7.66; drug target
- GABRG3 (gamma-aminobutyric acid type A receptor subunit gamma3): positive allosteric modulator; biochemical pActivity 7.66; drug target
- GABRA1 (gamma-aminobutyric acid type A receptor subunit alpha1): positive allosteric modulator; biochemical pActivity 7.66; drug target
- GABRA4 (gamma-aminobutyric acid type A receptor subunit alpha4): positive allosteric modulator; biochemical pActivity 7.66; drug target
- GABRB2 (gamma-aminobutyric acid type A receptor subunit beta2): positive allosteric modulator; biochemical pActivity 7.66; drug target

Compound: BREXANOLONE
